# immune receptor activity

Organism: Mus musculus
Source: Gene Ontology annotations
Aspect: molecular function
Evidence codes: IBA biological aspect of ancestor; ISO sequence orthology; ISS sequence or structural similarity

Receiving a signal and transmitting it in a cell to initiate an immune response.

Genes annotated directly (1):
- Fcgr4 (Fc receptor, IgG, low affinity IV): enables, ISS (part of natural killer cell degranulation; directly positively regulates calcium ion binding); ISO

Genes annotated directly: enables, IBA (6):
Gp6 Kir3dl1 Lair1 Lilrb4a Lilrb4b Ncr1

Further genes annotated to more specific terms (158):
Gpr33, Klrc1, Mrgprx2, Gfral, Il2rb, Fcer1g, Ccr5, Cxcr5, Ccr3, Cxcr6, Pira13, Mrgprb4, Csf2rb2, Il18r1, Il5ra, Pigr, Xcr1, Ccr7, Il20rb, Gpr75, Trbc2, Cd74, Ebi3, Pirb, Mrgprb2,
Cr2, Ifngr1, Gfra1, Il9r, Crlf2, C5ar1, Kir3dl2, Ghr, Il13ra2, Ackr2, Cd3e, Mfsd6, Il17rd, Il2rg, Ccr2, Prlr, Il31ra, Fcgr3, Il1r1, Lepr, Il18rap, Cd3g, Il11ra2, Crlf1, Ccr9,
Ccr6, Ifnlr1, Fcmr, Ccr4, Cntfr, Mrgpra3, Lilra6, Cxcr3, Lilra5, Mrgpra5, Ifnar1, Tcra, Osmr, Fpr-rs3, Csf2rb, Il21r, Il11ra1, Cx3cr1, Klrc3, Il12rb1, Klrc2, Fpr-rs6, Gpr35, Ccr8, F3,
Il1rl1, Ackr4, Il17re, Fpr-rs4, Mpl, Il17ra, Gfra3, Il22ra2, Il15ra, Cxcr4, Gfra4, Fpr-rs7, Cmklr1, Mrgpra4, Epor, Gfra2, C5ar2, Mrgprb5, Klrd1, Csf3r, Il12b, Cd4, Il1rl2, Il22ra1, Il3ra,
Fzd4, Il23r, Mrgprb1, Mas1, Gpr25, Ifnar2, Il13ra1, Lifr, Mrgprb8, Fcgr1, Fcer2a, Mrgpra2a, Ctsh, Il7r, Il1rap, Il4ra, Cxcr2, Trbc1, Fpr2, Ccr1, Pira2, Mrgprx1, Il10rb, Ifngr2, Il6ra,
Mrgpra9, Mrgprb3, Ackr3, Mrgpra8, Klrk1, Pira12, Flt3, Cd44, Cr1l, Ccr1l1, Il6st, Ccrl2, Il12rb2, Ccr10, Fcgr2b, Il27ra, Ackr1, Il1r2, Cd160, Csf2ra, Cxcr1, C3ar1, Il17rc, Fpr1, Il10ra,
Cd247, Il2ra, Cd3d, Il17rb, Fpr3, Il1rapl2, Fcer1a, Il20ra

Identifier: GO:0140375
Parent terms: is a signaling receptor activity
Child terms with annotated genes: complement receptor activity (14); cytokine receptor activity (114); immunoglobulin receptor activity (9); MHC class I receptor activity (10); MHC class Ib receptor activity (9); MHC class II receptor activity (7)
